Gene list: positive regulation of response to stimulus
Species: Homo sapiens
Database: Harmonizome dataset GO Biological Process Annotations 2025
Description: Any process that activates, maintains or increases the rate of a response to a stimulus. Response to stimulus is a change in state or activity of a cell or an organism (in terms of movement, secretion, enzyme production, gene expression, etc.) as a result of a stimulus. (Gene Ontology, GO_0048584)
Link: http://amigo.geneontology.org/amigo/term/GO:0048584
Set type: biological process
Association: gene-biological process associations from curated gene annotations
Measurement: association by literature curation

Genes (93):
ABRAXAS1, ACTL6A, ACTR5, ACTR8, ADIPOQ, AKR1C1, APP, B2M, BABAM1, BABAM2, BRCA1, BRCC3, C8A, C8B, C8G, CCDC117, CD80, CDKN2AIP, CEBPG, CFP, CNKSR3, CXCL10, DHX9, ECHDC3, EGFR,
ERCC6, ERCC8, EXTL3, EYA1, EYA2, EYA3, EYA4, FCGR2B, FGF10, GATA3, GPR151, H2AX, HLA-DMA, HLA-DMB, HLA-DOA, HLA-DOB, HLA-DPA1, HLA-DQA1, HLA-DQA2, HLA-DQB2, HLA-DRA, HLA-DRB1, HLA-DRB3, HLA-DRB4, HLA-DRB5,
HOMER1, IER5, IFIH1, IFNL1, IL15, ILK, INO80, INO80B, INO80C, INO80D, INO80E, LRRC70, MACROH2A1, MAVS, MCRS1, NFRKB, NPAS2, PCNA, PLA2G1B, PSMA7, REG3A, RIGI, RNF168, RNF8, RPS3,
RSAD2, RUVBL1, RUVBL2, SELENON, SIRT1, SMCHD1, TAF9, TFPT, TGFB2, TIGAR, TMEM161A, TRIM28, UBE2N, UCHL5, UIMC1, WNT5A, WRAP53, YY1
